Organism: Candida albicans SC5314
Source: Gene Ontology annotations
Aspect: biological process
Evidence codes: IBA biological aspect of ancestor

Genes annotated directly: involved in, IBA (7):
- ATG12
- ATG18
- CAALFM_C100860WA (uncharacterized protein)
- CAALFM_C103330CA (uncharacterized protein)
- CAALFM_C302930WA (uncharacterized protein)
- CAALFM_C405350WA (uncharacterized protein)
- SPO72 (Spo72p)

GO term: glycophagy
The selective degradation of glycogen by macroautophagy.
Identifier: GO:0061723
Parent terms: is a glycogen catabolic process; is a macroautophagy
